Zfp541 (zinc finger protein 541)
Mus musculus, ChIP-Atlas target genes

Method: ChIP-seq peaks within 1 kb of the transcription start site, averaged over public experiments; at most 1,000 genes are listed

Genes ranked by mean peak score (1000):
Asmt, Npcd, Cbx6, Patz1, Rtn1, Scap, Macroh2a1, Scube3, Stox1, Ankrd29, Tm7sf3, Cep112, Rad54b, Meiosin, Clip4, Osbpl1a, Cdk8, Eif2ak3, Lrp12, Cdca7l, Hmga1b, Hmga1, Fam81a, Gpr25, Gmds,
Pds5b, Sppl3, Macrod2, Fam163b, Traf3, Mrs2, Nadk2, Nup210, Mier1, Gatad2a, Shroom3, Coq10a, Tmem60, Phtf2, Zswim5, Bfsp1, Rcan3, Pou4f1, Anp32e, Dipk2a, Xkr4, Tet3, Prickle1, Ppp2r5a, Cnnm3,
Cpne3, Pibf1, Dis3, Nt5c2, Celf2, Atg16l1, Ikzf3, Eif4h, Scube1, Rnf130, Atp11b, Abhd17c, Podxl2, Lbr, Lrba, Ccdc85c, Trib1, Fasn, Coro1c, Lifr, Hacd1, Hnrnpdl, Enoph1, Dicer1, Lonrf2,
Asap1, Insig1, Fbxl5, Sik1, Usp6nl, Kctd6, Acot7, Adpgk, Snap91, Abcd3, Prpf40b, Rab6a, Sgpp1, Mex3b, Ikbip, Apaf1, Chd1, Ctnna2, Msh3, Dhfr, Slc35g1, Top2b, Slc30a4, Dpysl2, Otud1,
Ago4, Bicdl1, Neurl1a, Kdm4b, Cnih1, Atp2b1, Efna4, Zkscan2, Igdcc4, Tjp2, Mcidas, Slc45a3, Chsy1, Hspe1, Hspd1, Cables1, Gna11, Ldlrad3, Adam10, Pla2g12a, Syt10, Kcnq2, Tmod2, Tarbp1, Il17d,
Mbnl1, Stxbp6, Fkbp5, Banp, Pcsk6, Tcea1, Shld2, Glud1, Rimkla, Prdm15, Zfp395, Rras2, Zfp316, N4bp1, St7, Rnf144a, Epm2a, Adam12, Pgm2l1, Ankrd11, Ccne2, Otud7a, Prkar1b, Dnaaf5, Zfp524,
Rxra, Fiz1, Rif1, Jak2, Nrep, Guf1, Yeats2, Lsm6, Usf2, Elovl2, Dip2c, Rac1, Adipor2, Fbxl14, Rgs7, Brd3, Kmt5a, Ilrun, Hlcs, Kdm2b, Zbtb2, Ermp1, Msantd3, Lcorl, Cpeb1,
Ralbp1, Lrrc8a, Cdkn2a, Kdelr3, Map3k1, Rel, Hipk2, Nkain1, Rnf169, Dgke, Rdx, Map9, Tanc2, Kbtbd11, Sycp1, Shisal1, Sorl1, Grtp1, Ppp2r1a, Fh1, Adgrb2, Fam222a, Atp9a, Piezo1, Ptpn9,
Asns, Smad5, Phactr2, Prmt3, Marchf8, Usp1, Pdp1, Cpeb2, Clec2l, Ugcg, Zmynd11, Btg3, Cfl1, Oasl1, Igfbp3, Ado, Chd5, Adap1, Cdk2ap1, Tektl1, Syde2, Ptk2, Arglu1, Fut8, Acot4,
Pik3cb, Otud4, Smyd5, Rybp, Dyrk1a, Cbfa2t2, Prkd3, Kdm7a, Jag2, Celsr2, Bri3bp, Lrrc58, Inpp5f, Ahctf1, Ext1, Eml4, Numbl, Myrip, Wtip, Mcmbp, Peak1, Hmg20a, Kmt2d, Tbc1d5, Gm266,
Phf24, Tmcc2, Ktn1, Kbtbd2, Ttpal, Ppp4r1, Ecpas, Slc39a6, Elp2, Irf2bp2, Slc16a1, Noc2l, Mtss1, Trmt2a, Sirpa, Ranbp1, Zbtb14, Hdgf, Hectd2, Cbln1, Hoxd8, Slc25a15, Dst, Bend6, Hp1bp3,
D16Ertd472e, Klf11, Cfl2, Zmym2, Hdgfl3, Galc, Ccna2, Mapk7, Man1c1, Ppp1r3e, Arhgef37, Anks6, Tcf12, Sstr4, D5Ertd579e, Fbxw2, Sspn, Slc5a6, Atraid, 6430548M08Rik, Entpd5, Bbof1, Srcap, Mxi1, Mthfd2l,
Lcor, Mpv17l2, Dmrtb1, Ankrd34b, B3galt1, Tnrc6b, Sun2, Nxpe3, Sox12, Smurf1, B4galt2, Scoc, Gas2, Fancf, Ube2e2, Ngef, Begain, Pip4k2a, Phf2, Ncoa2, Unc5d, Slc7a2, Phyhipl, G3bp1, Cul5,
Ppp1r26, Akain1, BC004004, Adamts20, Zcchc14, Tmem123, Ranbp9, E2f5, Dhcr24, Pgbd5, Vash2, Tmem215, Mafk, Trank1, Rap2a, Neo1, Rai1, Dixdc1, Ssbp4, Rnf170, Hook3, Birc6, Ppp1r14a, Itsn2, Tmem266,
Cisd2, Cks2, Zbtb44, Rictor, Nfe2l2, Exosc6, Nr3c1, Appl1, Stard7, Ift140, Lgalsl, Cyrib, Kcna3, Pofut4, Elf2, Dennd2a, Znhit1, Plod3, Arl5a, Grsf1, Reps1, Mpdz, Rexo2, Rims2, Sipa1l2,
Gnaq, Ccne1, Zkscan17, Rabep1, Dynll2, Parp6, H2bc22, H2ac22, Nsg1, Gid4, Cry1, Gphn, Hsdl1, Gars1, Dnaaf1, Ankrd44, Ttc3, Pigp, Hnrnpr, Ddah1, Kbtbd8, Egr1, Cux2, Hgh1, Zc3h8,
Epb41, Nes, Hdac5, Evi5, Ssbp2, Pacs1, Cacna1d, Popdc1, Arhgef7, Nsf, Wasf1, Vac14, Cdc40, Pogz, Sfxn1, Gapvd1, Zfp740, Lrrc47, Sertad4, Ptpn14, Zmym5, Pitpnm2, Eci1, B3galnt1, Pacs2,
Rasgef1a, Hint1, Dock3, Ssbp3, Sh3gl3, Sft2d3, Lpar1, Klf4, Cnnm4, Zfp771, Evl, Wfs1, Nptx2, Crlf3, Wdr90, Chrna5, Ccnj, Abcc4, Twsg1, Tnfaip3, St3gal5, Lypla1, Kif1c, Inca1, Tmem68,
Tgs1, Galnt1, Foxp1, Slc5a3, Mrps6, Acot6, Tle4, Mrm3, Glod4, Amigo1, Snx16, Tuba1b, Jarid2, Ikzf1, Fbxl20, Mafg, Scaf11, Shq1, Tpm1, Scamp5, Dcbld2, Pwwp2a, Lrp6, Tulp4, Glt1d1,
Ap1ar, Pde7a, Spry2, Ehmt2, Zfp68, Utp4, Sbk1, Derpc, Chtf8, Vezt, Sumf1, Fgd6, Chd7, Rundc3b, Itga6, Dusp14, B3gat1, Rnf149, Runx1t1, Khdrbs3, Wnt5b, Itpk1, Dtx4, Cnnm2, Ttc7b,
Kctd12, Gli3, Ski, Tent4a, Irs2, Fads1, Zfp382, Nkain2, Atp5mc2, Phc2, Jpt2, Tbc1d10b, Mylpf, Dck, Dag1, Bmp2k, Klhl23, Zfp385b, Trappc1, Cntrob, Wdr89, Gxylt2, Mgll, Crtac1, Dhx30,
Cdc42bpa, Large1, Spats2, Tgfbrap1, Tmsb10, Ankrd12, Rasa2, Samd1, Pkn1, Tgfbr3, Slc7a1, Slc31a2, Pdia3, Catsper2, Rrs1, Mars1, Gnaz, Zfp213, Pcgf5, Csad, Gsc2, Tlk1, Rheb, Ccnd3, Cecr2,
Gabrd, Agpat5, Tusc1, Satb1, Rbp4, Me2, Fkbp6, Fbxl3, Washc5, Nsmce2, Man1a2, Wdr5, Pou2f1, Letm1, Glcci1, Rnf168, Dpy19l3, Cdc14b, Zfp428, Lonrf1, Tram1, Dnaja1, Tmem160, H2bc11, H2ac11,
Drosha, 6030458C11Rik, Zscan29, Zfand5, Tmeff1, Klhl21, Epha8, Rock2, Pard3b, E130308A19Rik, Zbtb10, Snx24, Camk2n1, Arrb2, Nudc, Zfp706, Hoxa4, Acot1, Ubn2, Slc38a12, Nat9, Uimc1, Natd1, Dnmt3a, Osbpl2,
Gpr27, Cntn5, Atoh7, Socs2, Crebzf, Tmem240, Them6, Gnao1, Adcy9, Zfp292, Taf11, Anks1, Slc7a5, Rcn1, Sp4, Peli1, Frmd5, Skil, Pacsin2, Lypd6, Zbtb25, Zbtb1, Krtcap3, Grk6, Epb41l1,
Cd83, Akap1, Igf2r, Proser2, Tmem245, Hs6st1, Clock, Tent4b, Smad2, Slc12a2, Lpin2, Fam120a, Ctps1, Carm1, Cdt1, Ubxn2a, Abhd17b, 1110059E24Rik, Enpp1, Tshz1, E2f8, Paip2b, Nucleolin, Lap3, Klf15,
Rapgef1, Dtnb, Tead1, Itsn1, Foxk2, Cryzl1, Tfap4, Chn1, Vgll4, Smarcad1, Phospho1, Syt2, Gpbp1, Wdr53, Smyd2, Igf1r, Gatm, Fbxo45, H2ac10, Camk2b, Alpl, Zdhhc23, Rnf225, Mier2, Tatdn2,
Ndrg3, Mtln, Map1lc3a, Grb2, Epcam, Dipk1b, Rad50, Marchf6, Grik3, Tmem248, Sumo2, Mideas, Gjd3, Usp48, Tlcd4, Ankrd28, Myl12a, Susd4, Sh3pxd2b, Acot5, Mthfr, Clcn6, Nipa1, Hmgn2, Paxip1,
Zfp637, Sort1, Raf1, Il1rap, Tgfbr1, Spred1, Slc44a1, Neto2, H2bc12, H2ac12, E2f1, Bend3, Adgrb3, Ube3d, Smim19, Slc20a2, Ric1, Aldh1a2, Metap1d, Hspa4, H2bc7, H2ac7, Ubr5, Sp9, Arhgef4,
Noazfp, Hivep1, Dusp2, Ufsp2, Cfap96, Nova1, Tmem11, Sox4, Fam184b, Btbd6, Atp1b3, Yap1, Sap30l, Smc6, Slk, Sephs1, Gen1, Vwa2, Ung, Gbe1, Angel2, Tprkb, Nat8f1, Thap12, Zbed4,
Barx1, Tysnd1, Tox3, Sorbs1, Pds5a, Synrg, Jph3, Acot2, Rasd2, Kcnb1, Gna12, Git2, Egln1, Coq2, Atp11a, Urb2, Taf5l, Rasl11b, Nsmce4a, Nrsn1, Brd3os, Trio, Kpna3, Srcin1, Ptpn3,
Ero1a, Agps, Hnrnpab, Dock7, Wtap, Taf7l2, Sun1, H2bc13, H2ac13, Gprin1, B4gat1, Aff3, 2900026A02Rik, Lrp5, Fam98c, Calhm6, Shisa3, Vmn2r4, Wwp1, Map6d1, Fchsd2, Stk39, Pafah1b1, Fzd10, Dipk1a,
Cdc42ep3, Tbl1xr1, Slc25a33, Myo5a, Crtap, Acvr1b, Ptpn1, Nek6, Mosmo, Rasal2, Caap1, Atxn7l3, Paqr9, Nefh, Ap1b1, Smarca4, Nsmaf, Nfia, Elk4, Naf1, Hecw2, Nedd4, Bahcc1, Fadd, Mnd1,
Mreg, Strn4, Sfmbt1, Mpped1, Fndc3a, Fkrp, Stk10, Scn8a, Abca2, Zeb1, Ncoa7, Enox1, Dlgap4, Cdc14a, Agap1, Zbtb17, Eeig2, Pals2, H2aj, Grk5, 2810459M11Rik, Zfp280b, Smagp, Slf2, Vps54,
Pdxp, Colgalt1, Ywhaz, Uvrag, Srsf3, Dusp22, Rbpj, Mrpl58, Map3k7, Elapor1, Cfap276, Tfdp2, Cep68, Zzz3, Spns2, Smg9, Ube2g1, Prkar2a, Gse1, Parp12, Cers5, Dym, Ubn1, Glyr1, Rnf2,
Trim71, Sbf2, Gng10, Dcun1d1, Ulk1, Eif4b, Kdm1a, Pwp1, H2bc4, H2ac6, Dscam, Rcc1, Smurf2, Raly, Cbx7, Sptbn2, Slc1a2, Tspan13, Tmpo, Shc2, Irf2bp1, Atad3a, Zfp362, Ptpru, Phf14,
Coxfa4, Fgfrl1, Fam241a, Bnc2, Ptpn21, Pard6b, Zbtb41, Snx25, Rgs12, Jph1, Eps8, C2cd4a, Cbx4, Rapgef4, Pgrmc2, H2bc24, H2bc23, H2ac24, H2ac23, Gpc1, Eea1, Plcb4, Smad1, Gtf3a, Amer2,
Ice1, Cutc, Cox15, Cln5, Ccdc6, Klhl2, Atp13a1, Setd3, Rfx7, Gpr176, Ece1, Ccnk, Actr5, Nkx2-4, Smad4, Sinhcaf, Ythdf1, Usp3, Ptprn2, Negr1, Dut, Tada2a, Rin3, Rcl1, H3f3a,
Epb41l4b, Fam185a, Ccdc146, Rrp1b, Stat5b, Hmgxb4, Dtwd2, Dgkd, Snx9, Cbfb, Socs1, Smarcc1, Nell2, Olfm1, Krit1, Fkbp4, Ankib1, Shb, Sema3f, Mprip, Mapk14, Zbtb7c, Nav2, Cacna1i, Zfp398,
Dhps, Tmem201, R3hdm2, Nt5c3, Ddhd2, Cbx2, Sos1, Plxnb1, Plppr3, Hic2, Cracdl, Cep78, Aqp5, Tnfrsf19, Panx1, N4bp3, Lrrc10b, En2, Tmem132d, Oxr1, Apcdd1, Znrf1, Rps19, Mapk8, Lmnb1
